RNA polymerase III type 3 promoter sequence-specific DNA binding
Caenorhabditis elegans, Gene Ontology annotations

Binding to a sequence of DNA that is a part of a type 3 promoter that controls transcription by RNA polymerase III (Pol III). A type 3 Pol III promoter is composed of elements upstream of the transcription start site, including a TATA box. The human U6 snRNA gene has a type 3 promoter. Type 3 Pol III promoters have not been observed in S. cerevisiae.

Identifier: GO:0001006
Parent terms: is a RNA polymerase III cis-regulatory region sequence-specific DNA binding
Aspect: molecular function
Evidence codes: IBA biological aspect of ancestor

Genes annotated directly: enables, IBA (6):
- brf-1 (B-related factor 1)
- snpc-3.1 (snRNA-activating protein complex subunit 3)
- snpc-3.2 (snRNA-activating protein complex subunit 3)
- snpc-3.4 (snRNA-activating protein complex subunit 3)
- snpc-4 (snRNA-activating protein complex subunit 4 homolog)
- vep-1 (Myb-like domain-containing protein)
